# RO4503315-000

Organism: Homo sapiens
Source: Probes & Drugs

Targets (10):
- AAK1 (AP2 associated kinase 1): inhibitor; biochemical pActivity 6.04
- CLK1 (CDC like kinase 1): inhibitor; biochemical pActivity 7.51
- CLK4 (CDC like kinase 4): inhibitor; biochemical pActivity 7.83
- CSNK2A1 (casein kinase 2 alpha 1): inhibitor; biochemical pActivity 6.71
- CSNK2A2 (casein kinase 2 alpha 2): inhibitor; biochemical pActivity 6.64
- CSNK2A3 (casein kinase 2 alpha 3): inhibitor; biochemical pActivity 6.71
- DCTPP1 (dCTP pyrophosphatase 1): inhibitor; biochemical pActivity 5.86
- DYRK1A (dual specificity tyrosine phosphorylation regulated kinase 1A): inhibitor; biochemical pActivity 6.22
- JAK2 (Janus kinase 2): inhibitor; biochemical pActivity 6.12
- TAOK1 (TAO kinase 1): inhibitor; biochemical pActivity 5.95
